Organism: Homo sapiens
Source: Harmonizome dataset Reactome Pathways 2014
Set type: pathway

Genes (286):
AGO1, AGO2, AGO3, AGO4, AKT1, AKT2, AMER1, AP2A1, AP2A2, AP2B1, AP2M1, AP2S1, APC, ARRB2, ASH2L, AXIN1, AXIN2, BCL9, BCL9L, BTRC, CALM1, CAMK2A, CAV1, CBY1, CCDC88C,
CDC73, CHD8, CLTA, CLTB, CLTC, CREBBP, CSNK1A1, CSNK1E, CSNK1G2, CSNK2A1, CSNK2A2, CSNK2B, CTBP1, CTBP2, CTNNB1, CTNNBIP1, CUL1, CUL3, CXXC4, DAAM1, DACT1, DKK1, DKK2, DKK4, DVL1,
DVL2, DVL3, EP300, FRAT1, FRAT2, FZD1, FZD2, FZD3, FZD4, FZD5, FZD6, FZD7, FZD8, GNAO1, GNAT2, GNB1, GNB2, GNB3, GNB4, GNB5, GNG10, GNG11, GNG12, GNG13, GNG2,
GNG3, GNG4, GNG5, GNG7, GNG8, GNGT1, GNGT2, GSK3B, H2AB1, H2AC14, H2AC18, H2AC20, H2AC4, H2AC6, H2AC7, H2AX, H2AZ1, H2BC1, H2BC11, H2BC12, H2BC12L, H2BC13, H2BC14, H2BC15, H2BC17,
H2BC21, H2BC26, H2BC3, H2BC4, H2BC5, H2BC9, H3-3A, H3-4, H3C1, H3C15, H4C1, HDAC1, HECW1, ITPR1, ITPR2, ITPR3, KAT5, KLHL12, KMT2D, KREMEN1, KREMEN2, LEF1, LEO1, LGR4, LGR5,
LGR6, LRP5, LRP6, MAP3K7, MEN1, MIR92B, MOV10, MYC, NFATC1, NLK, PARD6A, PDE6A, PDE6B, PDE6G, PFN1, PIP5K1B, PLCB1, PLCB2, PLCB3, PORCN, PPP2CA, PPP2CB, PPP2R1A, PPP2R1B, PPP2R5A,
PPP2R5B, PPP2R5C, PPP2R5D, PPP2R5E, PPP3CA, PPP3CB, PPP3R1, PRICKLE1, PRKCA, PRKCB, PRKCG, PRKG1, PRKG2, PSMA1, PSMA2, PSMA3, PSMA4, PSMA5, PSMA6, PSMA7, PSMA8, PSMB1, PSMB10, PSMB11, PSMB2,
PSMB3, PSMB4, PSMB5, PSMB6, PSMB7, PSMB8, PSMB9, PSMC1, PSMC2, PSMC3, PSMC4, PSMC5, PSMC6, PSMD1, PSMD10, PSMD11, PSMD12, PSMD13, PSMD14, PSMD2, PSMD3, PSMD4, PSMD5, PSMD6, PSMD7,
PSMD8, PSMD9, PSME1, PSME2, PSME3, PSME4, PSMF1, PYGO1, PYGO2, RAC1, RAC2, RAC3, RBBP5, RBX1, RHOA, RNF146, RNF43, ROR1, ROR2, RPS27A, RSPO1, RSPO2, RSPO3, RSPO4, RUVBL1,
RYK, SCRIB, SFRP1, SFRP2, SKP1, SMARCA4, SMURF1, SMURF2, SNX3, SOST, TCF4, TCF7, TCF7L1, TCF7L2, TERT, TLE1, TLE2, TLE3, TLE4, TLE5, TMED5, TNKS, TNKS2, TNRC6A, TNRC6B,
TNRC6C, TRRAP, UBA52, UBB, UBC, USP34, USP8, VANGL2, VPS26A, VPS29, VPS35, WIF1, WLS, WNT1, WNT10A, WNT10B, WNT11, WNT16, WNT2, WNT2B, WNT3, WNT3A, WNT4, WNT5A, WNT5B,
WNT6, WNT7A, WNT7B, WNT8A, WNT8B, WNT9A, WNT9B, XIAP, XPO1, YWHAZ, ZNRF3

Set: Signaling by Wnt
Link: http://www.reactome.org/PathwayBrowser/#/R-HSA-195721
